# C-C chemokine receptor activity

Organism: Macaca mulatta
Source: Gene Ontology annotations
Aspect: molecular function
Evidence codes: IBA biological aspect of ancestor; IEA electronic annotation; ISS sequence or structural similarity

Combining with a C-C chemokine and transmitting the signal from one side of the membrane to the other to initiate a change in cell activity. C-C chemokines do not have an amino acid between the first two cysteines of the characteristic four-cysteine motif.

Genes annotated directly (5):
- CCR7 (C-C motif chemokine receptor 7): enables, IEA
- MAS1 (MAS1 proto-oncogene, G protein-coupled receptor): enables, IEA
- MRGPRX1 (MAS-related GPR, member X1): enables, IEA
- CCR5 (C-C motif chemokine receptor 5): enables, IBA; IEA; ISS
- MRGPRX2 (MAS related GPR family member X2): enables, ISS

Genes annotated directly: enables, IBA (10):
- CXCR1 (C-X-C motif chemokine receptor 1)
- XCR1 (X-C motif chemokine receptor 1)
- CXCR5 (C-X-C motif chemokine receptor 5)
- CCRL2 (C-C motif chemokine receptor like 2)
- CXCR6 (C-X-C motif chemokine receptor 6)
- CXCR4 (C-X-C motif chemokine receptor 4)
- ACKR3 (atypical chemokine receptor 3)
- CX3CR1 (C-X3-C motif chemokine receptor 1)
- ACKR4 (atypical chemokine receptor 4)
- CXCR2 (C-X-C motif chemokine receptor 2)

Genes annotated directly: enables, IBA; IEA (11):
ACKR2, CCR1, CCR10, CCR2, CCR3, CCR4, CCR6, CCR8, CCR9, CXCR3, GPR75

Identifier: GO:0016493
Parent terms: is a chemokine receptor activity
Child terms with annotated genes: C-C motif chemokine 19 receptor activity (1); C-C motif chemokine 21 receptor activity (1)
